Organism: Homo sapiens
Source: Enrichr library PheWeb 2019
Set type: genes mapped to variants associated with a trait
Resource: http://pheweb.sph.umich.edu/

Genes (18):
ARHGAP18, CDC73, CNBD1, CNTN6, CTD-2054N24.2, FAM133A, FOXK1, LOXL4, LRRC38, MAGEC2, MB21D2, MTRNR2L13, PCDH11X, SCGB1D1, SCGB1D2, STRA8, TSKS, ZC3H13

Gene list: Other and unspecified disc disorder
